Curated Gene Ontology annotations of one organism
Evidence codes: EXP inferred from experiment; ISS sequence or structural similarity

methionine adenosyltransferase activity (molecular function, GO:0004478)
- KSAMS (S-adenosylmethionine synthase): enables, EXP PMID:38631157

cytoplasm (cellular component, GO:0005737)
- KSAMS: located in, ISS

Organism: Acacia koa
